Set: TG(20:4(8Z,11Z,14Z,17Z)/24:1(15Z)/22:5(7Z,10Z,13Z,16Z,19Z))
Species: Homo sapiens
Database: Harmonizome dataset HMDB Metabolites of Enzymes
Link: http://www.hmdb.ca/metabolites/HMDB55608
Set type: metabolite
Association: protein-metabolite associations by manual literature curation
Measurement: association by literature curation

Genes (34):
- APOA1 (apolipoprotein A1)
- APOA4 (apolipoprotein A4)
- APOA5 (apolipoprotein A5)
- APOB (apolipoprotein B)
- APOC3 (apolipoprotein C3)
- APOE (apolipoprotein E)
- CD36 (CD36 molecule (CD36 blood group))
- CEL (carboxyl ester lipase)
- CES1 (carboxylesterase 1)
- CETP (cholesteryl ester transfer protein)
- CPT1A (carnitine palmitoyltransferase 1A)
- CPT1B (carnitine palmitoyltransferase 1B)
- CPT2 (carnitine palmitoyltransferase 2)
- DGAT1 (diacylglycerol O-acyltransferase 1)
- DGAT2 (diacylglycerol O-acyltransferase 2)
- LIPA (lipase A, lysosomal acid type)
- LIPC (lipase C, hepatic type)
- LIPE (lipase E, hormone sensitive type)
- LIPF (lipase F, gastric type)
- LIPG (lipase G, endothelial type)
- LPL (lipoprotein lipase)
- MGLL (monoglyceride lipase)
- MOGAT1 (monoacylglycerol O-acyltransferase 1)
- MOGAT2 (monoacylglycerol O-acyltransferase 2)
- MOGAT3 (monoacylglycerol O-acyltransferase 3)
- MTTP (microsomal triglyceride transfer protein)
- P4HB (prolyl 4-hydroxylase subunit beta)
- PLB1 (phospholipase B1)
- PNLIP (pancreatic lipase)
- PNLIPRP1 (pancreatic lipase related protein 1)
- PNLIPRP2 (pancreatic lipase related protein 2 (gene/pseudogene))
- PNPLA3 (patatin like domain 3, 1-acylglycerol-3-phosphate O-acyltransferase)
- PNPLA4 (patatin like domain 4, phospholipase and triacylglycerol lipase)
- SLC27A1 (solute carrier family 27 member 1)
